NANOG 18555785 ChIP-Seq MESCs Mouse
Mus musculus, Enrichr library ChEA 2022

Study: PMID:18555785
Set type: target genes near binding peaks of a transcription factor in ChIP experiments
Resource: https://maayanlab.cloud/chea3/

Genes (388):
Cks1b, Ndufb5, Cer1, Mrpl4, Tex264, Psmb5, Tnrc6b, Coq10a, Birc6, Sumo3, Ndrg3, Tgfbr3, Rpe, Banp, Stk35, Amacr, Stard4, Mcts1, Uhrf2, Ak2, Tor1a, Cdc42ep4, Armcx1, Kif1b, Cdk5rap2,
Rnf125, Syncrip, Nucks1, Sntb2, Hck, Dtl, Snx10, Mxd1, Edn1, Kctd9, Hmbox1, Hoxb1, Exosc2, Phtf2, Fbxw10, Ndufb4, Arid4a, Tssk6, Fzd2, Slc2a13, Dusp23, Krtdap, Dppa3, Zfpl1, Cerkl,
Bcar3, Mvd, Ankrd37, Hmgb2, Lemd2, Ciapin1, Cstf1, Mybl1, Plscr1, Lrrc2, Rab2b, Pcdhgc4, Fubp3, Rps2, Cenpl, Tbc1d9, Plcb3, Rabgef1, Idua, Znhit3, Mllt6, Tyk2, Txnl4b, Vegfc, Atoh1,
Gsta4, Rab38, Zfr, Dedd, Rcn1, Chaf1a, Dhx38, Supt5, Pkd2l2, Mta2, Abhd2, Taf6l, Irx4, Tmeff1, Cks2, Myo5a, Ttll3, Asns, Slmap, Actn4, Lysmd3, Gramd1a, Epc1, Chek2, Trap1,
Prepl, Mycn, Arl3, Kbtbd8, Hlf, Eif2ak3, Id2, Tle4, Vma22, Abtb1, Dctn2, Ccnd3, Cxxc1, Med12, Pphln1, Traf7, Fbxo15, Slc4a2, Stat3, Bcat1, Xrn2, Fzd8, Tatdn2, Gadd45g, Spry4,
Etfb, Icam1, Mettl3, Rap2b, Fbxo36, Lmo1, Nudcd3, Lactb2, Arhgap12, Dync1i2, Farsa, Rarg, Ap3m2, Ccdc77, Acly, Prkcsh, Pde6h, Cpeb4, Rpl23a, Lrrtm3, Upp1, Fkbp5, Id1, Steap4, Mme,
Ccdc39, Eif4e1b, Paf1, Prr14, Sfxn2, Xpnpep2, Baz1b, Leprot, Atpaf2, Xrcc6, Ssbp4, Hscb, Cradd, Sms, Cln3, Rac1, Rif1, Slc15a1, Nid2, Ly96, Imp4, Defb1, Jam2, Spred1, Mkrn1,
Cc2d1a, Pdgfc, Map3k3, Pipox, Cnot10, Lpp, Gjb3, Mobp, Sulf2, Cdk2ap2, Tinf2, Gpr4, Mybl2, Ywhag, Cdca5, Snrpc, Pdlim1, Sf3a2, Slc12a4, Cd200r1, Magoh, Shf, Cripto, Pou5f1, Mreg,
Abcd4, Chd9, Pcdhgc3, Mtss1, Fbxo38, Creld2, Gemin4, Lmbrd1, Pde4a, Chchd2, Iapp, Sptlc2, Srms, Stk38, Porcn, Ptbp1, Rhpn2, Ube2d2a, Chchd3, Zw10, Mrpl37, L3mbtl2, Rfx1, Tprkb, Kifc3,
Dbf4, Ncdn, Chmp1b, Set, Gja1, Tbc1d7, Uqcrh, Pnpla6, Fbxw11, Dusp10, Sesn3, Rnaseh2b, Hook2, Nat10, Mkks, Stat2, Plcxd1, Lrrn2, Sh3bp5l, Rnf151, Ptgfrn, Fbxo27, Rrm1, Timp4, Tmem132d,
Cdk5, Fiz1, Ncoa4, Fgfbp1, Rfx4, Recql5, Wsb2, Sass6, Rnf121, Gpr139, Stt3a, Slc9a2, Ccne1, Asb16, Rpa2, Slc39a14, Trim45, Cops7b, Bcat2, Kctd15, Stil, Sap30bp, Tmem60, Zbtb40, Smcr8,
Dppa4, Basp1, Clk1, Rapgefl1, Khsrp, Tox4, Cdh3, Faim, Izumo1, Mrfap1, Nuak2, Zbtb24, Bmp4, Rps21, Lrrc41, Cox6b1, Map1lc3b, Alg12, Nup133, Prr11, Msh5, Etv1, Cyp2s1, Usf1, Hcfc1,
Liph, Cd37, Tmem131, Cth, Sdhb, Chpt1, Top2a, Dars2, Srp19, Dhrs3, Sfrp1, Bud13, Slc25a5, Mcm3, Atp6v1a, Erh, Rab8a, Snrpn, Ccdc12, Acot9, Ccdc124, Cstf3, Slc5a1, Lama5, Rpl13a,
Pdk1, Slc39a2, Mcf2, Cacna2d1, Hmg20a, Prmt8, Actl6a, Dppa2, Rps15, Mtmr12, Cops6, Clpb, Ppp1r1a, Mrpl47, Il27ra, Stmn1, Elmo1, Btg3, Coq9, Msh6, Gpd2, Anxa11, Ppp1r15b, Arhgap28, Mthfd1,
Ddost, Klhl5, Ech1, Sox2, Il6st, Cnnm2, Aurka, Slc25a1, Exoc7, Ryr2, Snx5, Zfp42, Gatad2a, Tle3, Dpysl4, Tbc1d17, Pik3r4, Slc43a1, Has3, Rpl27, Prrt3, Cbln4, Krt1, Sphk2, Fcgr2b,
Il17rd, Mib2, Runx1t1, A4galt, Adh7, Chac1, Asf1b, Slc27a2, Ube2c, Trim25, Apobec2, Sp2, Crocc
